GO term: cytoplasmic pattern recognition receptor signaling pathway
Species: Rattus norvegicus
Database: Gene Ontology annotations
Description: The series of molecular signals initiated by the binding of a ligand from another organism to a cytoplasmic pattern recognition receptor (PRR). PRRs bind pathogen-associated molecular pattern (PAMPs), structures conserved among microbial species.
Identifier: GO:0002753
Synonyms: cytoplasmic pathogen receptor signaling pathway; cytoplasmic pattern recognition receptor signalling pathway; cytoplasmic PRR signaling pathway; cytosolic PAMP receptor signaling pathway; cytosolic pattern recognition receptor signaling pathway
Parent terms: is a pattern recognition receptor signaling pathway; is a intracellular receptor signaling pathway
Child terms with annotated genes: nucleotide-binding domain, leucine rich repeat containing receptor signaling pathway (12); RIG-I signaling pathway (9); MDA-5 signaling pathway (2); endolysosomal toll-like receptor signaling pathway (26); cGAS/STING signaling pathway (4); inflammasome-mediated signaling pathway (8)
Aspect: biological process
Evidence codes: IBA biological aspect of ancestor; IEA electronic annotation; ISO sequence orthology; ISS sequence or structural similarity

Genes annotated directly (2):
- Dhx58 (DEXH-box helicase 58): involved in, IBA; IEA; ISO
- Tifa (TRAF-interacting protein with forkhead-associated domain): involved in, ISS; IBA; ISO

Genes annotated directly: involved in, ISO (6):
Alpk1 Ddx3x Ipo5 Irf7 Traf6 Ywhae

Genes annotated directly: involved in, IEA; ISO (9):
Rig1 Sting1 Irf3 Tbk1 Becn1 Traf3ip3 Trim25 Cgas Mavs

Further genes annotated to more specific terms (54):
- Armh3 (armadillo-like helical domain containing 3)
- Ccdc92 (coiled-coil domain containing 92)
- Cd86 (CD86 molecule)
- Clpb (ClpB family mitochondrial disaggregase)
- Ddx41 (DEAD-box helicase 41)
- Elp6 (elongator acetyltransferase complex subunit 6)
- Epg5 (ectopic P-granules 5 autophagy tethering factor)
- Gkn2 (gastrokine 2)
- Havcr2 (hepatitis A virus cellular receptor 2)
- Ifih1 (interferon induced with helicase C domain 1)
- Inava (innate immunity activator)
- Irak1 (interleukin-1 receptor-associated kinase 1)
- Irak4 (interleukin-1 receptor-associated kinase 4)
- Irf1 (interferon regulatory factor 1)
- Irf2 (interferon regulatory factor 2)
- Irf5 (interferon regulatory factor 5)
- Irgm (immunity-related GTPase M)
- Kcnj8 (potassium inwardly-rectifying channel, subfamily J, member 8)
- Lacc1 (laccase domain containing 1)
- Lgals9 (galectin 9)
- Lsm14a (LSM14A mRNA processing body assembly factor)
- Myd88 (MYD88, innate immune signal transduction adaptor)
- Nfkbia (NFKB inhibitor alpha)
- Nlrp1a (NLR family, pyrin domain containing 1A)
- Nlrp3 (NLR family, pyrin domain containing 3)
- Nlrp6 (NLR family, pyrin domain containing 6)
- Nod1 (nucleotide-binding oligomerization domain containing 1)
- Nod2 (nucleotide-binding oligomerization domain containing 2)
- Nr1h4 (nuclear receptor subfamily 1, group H, member 4)
- Oas1a (2'-5' oligoadenylate synthetase 1A)
- Oas3 (2'-5'-oligoadenylate synthetase 3)
- Otulin (OTU deubiquitinase with linear linkage specificity)
- Phb1 (prohibitin 1)
- Phb2 (prohibitin 2)
- Pik3ap1 (phosphoinositide-3-kinase adaptor protein 1)
- Pycard (PYD and CARD domain containing)
- Rela (RELA proto-oncogene, NF-kB subunit)
- Rftn1 (raftlin lipid raft linker 1)
- Rhot1 (ras homolog family member T1)
- Ripk2 (receptor-interacting serine-threonine kinase 2)
- Rnf135 (ring finger protein 135)
- Rnf170 (ring finger protein 170)
- Rnf34 (ring finger protein 34)
- Scimp (SLP adaptor and CSK interacting membrane protein)
- Ticam1 (TIR domain containing adaptor molecule 1)
- Tlr3 (toll-like receptor 3)
- Tlr7 (toll-like receptor 7)
- Tlr8 (toll-like receptor 8)
- Tlr9 (toll-like receptor 9)
- Tnf (tumor necrosis factor)
- Tnip2 (TNFAIP3 interacting protein 2)
- Unc93b1 (unc-93B1 regulator of TLR signaling)
- Washc4 (WASH complex subunit 4)
- Xiap (X-linked inhibitor of apoptosis)
